Organism: Caenorhabditis elegans
Source: Alliance of Genome Resources disease annotations
Evidence codes: IEA electronic annotation

Associated genes (1):
- egl-15 (Myoblast growth factor receptor egl-15;receptor protein-tyrosine kinase): implicated via orthology, IEA based on FGFR2 (Hsa)

Further genes annotated to more specific terms (1):
emb-8

Disease: Antley-Bixler syndrome
A craniosynostosis that is characterized by radiohumeral synostosis present from the perinatal period.
Identifier: DOID:0081289
Synonyms: Antley and Bixler's syndrome; Antley-Bixler syndrome phenotype; combined partial deficiency of 17-hydroxylase and 21-hydroxylase; multisynostotic osteodysgenesis; multisynostotic osteodysgenesis with fractures; multisynostotic osteodysgenesis with long bone fractures
Parent terms: is a steroid inherited metabolic disorder; is a syndrome; is a craniosynostosis
Child terms with annotated genes: Antley-Bixler syndrome with disordered steroidogenesis (1); Antley-Bixler syndrome without disordered steroidogenesis (1)
